Organism: Ciona intestinalis
Source: singleCellBase
Tissue: Notochord

Markers, PMID 31292549 (2):
- H2B_mAp
- PH-nG

Cell type: Embryo, Notochord
Papers: Comprehensive single-cell transcriptome lineages of a proto-vertebrate
